# Leber congenital amaurosis 10

Organism: Rattus norvegicus
Source: Rat Genome Database disease ontology annotations
Evidence codes: ISO sequence orthology; ISS sequence or structural similarity

A Leber congenital amaurosis that is characterized by severe infantile-onset cone-rod dystrophy with high hyperopia and severe ERG abnormalities and has material basis in mutation in the CEP290 gene on chromosome 12q21.32.

Genes annotated directly (2):
- Cep290 (centrosomal protein 290): ISO from CTD; ISO from OMIM; ISO from ClinVar PMID:16199547; 4 more
- Wt1 (WT1 transcription factor): ISO from ClinVar PMID:10094551

Identifier: DOID:0110291
Synonyms: LCA10
Parent terms: is a monogenic disease; is a Leber congenital amaurosis
